YWHAH (Homo sapiens): relations recorded in curated interaction databases (part 1 of 2)

YWHAH interacts with AAK1 (IntAct/BioGRID) [PMID 36931259]; AARS2 (BioGRID) [PMID 31536960]; AASS (IntAct/BioGRID) [PMID 36931259]; ABCA2 (IntAct/BioGRID) [PMID 26496610]; ABCE1 (BioGRID) [PMID 25659154]; ABHD10 (DIP) [PMID 26455799]; ABI1 (IntAct/BioGRID) [PMID 36931259]; ABI2 (IntAct/BioGRID) [PMID 28514442, 33961781]; ABL1 (BIND/IntAct/BioGRID/HPRD) [PMID 15696159, 16888623, 25852190, 28514442, 33961781, 35271311 and 1 more]; ABL2 (IntAct/BioGRID) [PMID 36931259]; ABLIM1 (IntAct/BioGRID) [PMID 17979178, 28514442, 33961781, 35271311, 36931259]; ACTR2 (BioGRID) [PMID 35271311]; ADAM22 (IntAct) [PMID 16868027]; AFDN (IntAct/BioGRID) [PMID 17979178, 28514442, 33961781, 35271311, 36931259]; AFTPH (IntAct/BioGRID) [PMID 36931259]; AGAP1 (IntAct/BioGRID) [PMID 28514442, 33961781]; AGAP3 (IntAct/BioGRID) [PMID 36931259]; AGFG1 (IntAct/BioGRID) [PMID 36931259]; AGR2 (BioGRID) [PMID 30575818]; AHNAK (IntAct/BioGRID) [PMID 36931259]; AHNAK2 (IntAct/BioGRID) [PMID 36931259]; AICDA (BioGRID) [PMID 34983926]; AIFM1 (DIP) [PMID 26455799]; AKAP1 (IntAct/BioGRID) [PMID 36931259]; AKAP11 (IntAct/BioGRID) [PMID 36931259].
YWHAH interacts with AKAP13 (IntAct/BioGRID) [PMID 28514442, 33961781, 35271311, 36931259]; AKAP8 (IntAct/BioGRID) [PMID 36931259]; AKAP9 (IntAct/BioGRID) [PMID 36931259]; AKT1S1 (IntAct/BioGRID) [PMID 12524439, 17979178, 28514442, 33961781, 35271311, 36931259]; ALDH1B1 (BioGRID) [PMID 31536960]; ALDH2 (BioGRID) [PMID 31536960]; ALDH7A1 (BioGRID) [PMID 22863883]; ALMS1 (IntAct/BioGRID) [PMID 36931259]; ALS2 (IntAct/BioGRID) [PMID 28514442, 33961781, 35271311, 36931259]; AMER1 (IntAct/BioGRID) [PMID 36931259]; AMOT (IntAct/DIP/BioGRID) [PMID 25751139, 36931259]; AMOTL1 (DIP) [PMID 25751139]; AMOTL2 (IntAct/DIP/BioGRID) [PMID 25751139, 28514442, 33961781]; AMPD2 (IntAct/BioGRID) [PMID 28514442, 33961781, 36931259]; ANG (IntAct) [PMID 28777577]; ANKRD11 (IntAct/BioGRID) [PMID 36931259]; ANKRD17 (IntAct/BioGRID) [PMID 36931259]; ANKRD26 (IntAct/BioGRID) [PMID 36931259]; ANKRD27 (IntAct/BioGRID) [PMID 36931259]; ANKRD55 (BioGRID) [PMID 31620119]; ANKS1A (IntAct/BioGRID) [PMID 28514442, 33961781, 35271311, 36931259]; ANLN (IntAct/BioGRID) [PMID 36931259]; APBB1 (IntAct/BioGRID) [PMID 36931259]; APC (IntAct/BioGRID) [PMID 36931259]; APPL1 (BioGRID) [PMID 35271311].
YWHAH interacts with AQR (IntAct/BioGRID) [PMID 36931259]; AR (IntAct) [PMID 19996220]; ARAF (IntAct/BioGRID) [PMID 11969417, 17979178, 25852190, 26496610, 28514442, 29777862 and 4 more]; ARAP2 (IntAct/BioGRID) [PMID 36931259]; ARFGAP1 (IntAct/BioGRID) [PMID 36931259]; ARFGAP2 (IntAct/BioGRID) [PMID 36931259]; ARFGEF3 (IntAct/BioGRID) [PMID 36931259]; ARHGAP17 (IntAct/BioGRID) [PMID 36931259]; ARHGAP19 (IntAct/BioGRID) [PMID 28514442, 33961781, 36931259]; ARHGAP21 (IntAct/BioGRID) [PMID 28514442, 33961781, 35271311, 36931259]; ARHGAP32 (IntAct/BioGRID) [PMID 28514442, 33961781, 36931259]; ARHGEF16 (IntAct/BioGRID) [PMID 28514442, 33961781, 36931259]; ARHGEF17 (IntAct/BioGRID) [PMID 28514442, 33961781, 36931259]; ARHGEF2 (IntAct/BioGRID) [PMID 14676191, 28514442, 33961781, 36931259]; ARHGEF28 (IntAct/BioGRID/HPRD) [PMID 11533041, 36931259]; ARHGEF4 (IntAct/BioGRID) [PMID 28514442, 33961781, 36931259]; ARHGEF5 (IntAct/BioGRID) [PMID 36931259]; ARHGEF6 (IntAct/BioGRID) [PMID 28514442, 33961781]; ARHGEF7 (IntAct/BioGRID) [PMID 28514442, 33961781, 35271311]; ARL1 (BioGRID) [PMID 35271311]; ARL14EP (BioGRID) [PMID 35271311]; ARL2 (BioGRID) [PMID 35271311]; ARL2BP (DIP) [PMID 26455799]; ARL3 (IntAct/DIP/BioGRID) [PMID 26455799, 35271311]; ARL6IP5 (BioGRID) [PMID 35271311].
YWHAH interacts with ARL6IP6 (BioGRID) [PMID 35271311]; ARL8A (BioGRID) [PMID 35271311]; ARL8B (BioGRID) [PMID 35271311]; ARRB1 (IntAct/BioGRID) [PMID 17620599]; ARRB2 (IntAct/BioGRID) [PMID 17620599]; ASS1 (IntAct/BioGRID) [PMID 36931259]; ATAT1 (IntAct/BioGRID) [PMID 28514442, 33961781, 36931259]; ATF2 (BIND) [PMID 15546613]; ATG13 (BioGRID) [PMID 35271311]; ATG16L1 (BioGRID) [PMID 30196744]; ATG9A (IntAct/BioGRID) [PMID 28514442, 33961781]; ATXN1 (IntAct/BioGRID) [PMID 25959826, 28514442, 32814053, 33961781, 36931259]; ATXN1L (IntAct/BioGRID) [PMID 28514442, 33961781]; ATXN2L (IntAct/BioGRID) [PMID 36931259]; AURKB (BioGRID) [PMID 36736316]; BAD (IntAct/BioGRID/HPRD) [PMID 9369453, 11697890, 17979178, 21988832, 28514442, 31980649 and 2 more]; BAG1 (BioGRID) [PMID 34428256]; BAG3 (IntAct/BioGRID) [PMID 23824909, 36931259]; BAIAP2 (IntAct/BioGRID/HPRD) [PMID 14676191, 17979178, 28514442, 33961781, 35271311, 36931259]; BAIAP2L1 (IntAct/BioGRID) [PMID 36931259]; BAP1 (BioGRID) [PMID 29686263, 35446349]; BASP1 (BioGRID) [PMID 35831314]; BCAR1 (IntAct/BioGRID) [PMID 17979178, 35271311, 36931259]; BCAS3 (IntAct/BioGRID) [PMID 36931259]; BCAS4 (BioGRID) [PMID 36931259].
YWHAH interacts with BCL2L1 (BioGRID) [PMID 27684187]; BCR (IntAct/BioGRID/HPRD) [PMID 16045749, 28514442, 33961781, 36736316, 36931259]; BECN1 (IntAct/BioGRID) [PMID 28514442, 33961781, 36931259]; BICC1 (IntAct/BioGRID) [PMID 36931259]; BLTP3B (IntAct/BioGRID) [PMID 35271311, 36931259]; BOD1L1 (IntAct/BioGRID) [PMID 36931259]; BOLA2 (IntAct/BioGRID) [PMID 36931259]; BOLA2B (IntAct/BioGRID) [PMID 36931259]; BORCS5 (IntAct/BioGRID) [PMID 36931259]; BRAF (IntAct/BioGRID/HPRD) [PMID 8668348, 17979178, 27034005, 28514442, 31980649, 32707033 and 3 more]; BRCC3 (IntAct/BioGRID) [PMID 36931259]; BRD1 (IntAct/BioGRID) [PMID 27142060, 31753913, 36931259]; BRD4 (IntAct/BioGRID) [PMID 36931259]; BTF3 (BioGRID) [PMID 33644029]; C19orf47 (IntAct/BioGRID) [PMID 36931259]; C1QBP (IntAct/BioGRID) [PMID 17979178, 31536960]; C2CD3 (IntAct/BioGRID) [PMID 36931259]; C6orf132 (IntAct/BioGRID) [PMID 36931259]; CAMK2G (IntAct/BioGRID) [PMID 32707033]; CAMKK1 (IntAct/BioGRID) [PMID 18242179, 32707033, 36931259]; CAMSAP1 (IntAct/BioGRID) [PMID 36931259]; CAMSAP2 (IntAct/BioGRID) [PMID 28514442, 33961781, 35271311, 36931259]; CAMSAP3 (IntAct/BioGRID) [PMID 35271311, 36931259]; CAPNS1 (BioGRID) [PMID 22863883]; CAPZB (BioGRID) [PMID 35271311].
YWHAH interacts with CARMIL1 (IntAct/BioGRID) [PMID 36931259]; CARMIL2 (IntAct/BioGRID) [PMID 36931259]; CASC3 (IntAct/BioGRID) [PMID 36931259]; CASKIN2 (IntAct/BioGRID) [PMID 36931259]; CBARP (IntAct/BioGRID) [PMID 28514442, 33961781, 36931259]; CBL (IntAct/BioGRID) [PMID 11697890, 25036637, 28514442, 33961781, 36931259]; CBX4 (IntAct/BioGRID) [PMID 21282530, 27705803, 28514442, 33961781, 36931259]; CBY1 (IntAct/BioGRID) [PMID 28514442, 33961781]; CC2D1A (IntAct/BioGRID) [PMID 36931259]; CC2D2A (IntAct/BioGRID) [PMID 26638075]; CCAR2 (BioGRID) [PMID 35831314]; CCDC125 (IntAct/BioGRID) [PMID 32296183]; CCDC138 (IntAct/BioGRID) [PMID 36931259]; CCDC18 (IntAct/BioGRID) [PMID 36931259]; CCDC39 (BioGRID) [PMID 35271311]; CCDC6 (IntAct/BioGRID) [PMID 28514442, 33961781, 36931259]; CCDC8 (IntAct/BioGRID) [PMID 24711643, 36931259]; CCDC85C (IntAct/DIP/BioGRID) [PMID 25751139, 36931259]; CCDC88A (IntAct/BioGRID) [PMID 14676191, 28514442, 33961781, 35271311, 36931259]; CCDC88C (IntAct/BioGRID) [PMID 36931259]; CCNF (BioGRID) [PMID 36114006]; CCNY (IntAct/BioGRID) [PMID 28514442, 33961781]; CCP110 (IntAct/BioGRID) [PMID 36931259]; CCSER1 (IntAct/BioGRID) [PMID 36931259]; CCSER2 (IntAct/BioGRID) [PMID 28514442, 33961781, 36931259].
YWHAH interacts with CD2AP (IntAct/BioGRID) [PMID 36931259]; CDC14A (IntAct/BioGRID) [PMID 36931259]; CDC20 (IntAct/BioGRID) [PMID 36931259]; CDC25A (IntAct/BioGRID) [PMID 27432908, 28330616, 28514442, 28675297, 33961781]; CDC25B (IntAct/BioGRID/HPRD) [PMID 10713667, 16672277, 26496610, 27432908, 28514442, 33961781 and 1 more]; CDC25C (IntAct/BioGRID/HPRD) [PMID 9278512, 11969417, 15791647, 27432908, 27880917, 28330616 and 5 more]; CDC37 (BioGRID) [PMID 35831314]; CDC42 (BioGRID/HPRD) [PMID 14676191, 31478661]; CDC42BPA (IntAct/BioGRID) [PMID 28514442, 33961781, 36931259]; CDC42BPG (IntAct/BioGRID) [PMID 28514442, 33961781]; CDC42EP1 (IntAct/BioGRID) [PMID 36931259]; CDC42EP4 (IntAct/BioGRID) [PMID 36931259]; CDCA2 (IntAct/BioGRID) [PMID 36931259]; CDCA7 (IntAct/BioGRID) [PMID 26186194, 28514442]; CDK14 (IntAct/BioGRID) [PMID 16775625, 28514442, 33961781, 36931259]; CDK16 (IntAct/BioGRID/HPRD) [PMID 9197417, 9799109, 32707033, 35271311, 36931259]; CDK17 (IntAct/BioGRID) [PMID 28514442, 33961781, 35271311, 36931259]; CDK18 (IntAct/BioGRID) [PMID 17979178, 33961781, 36931259]; CDK2 (BioGRID) [PMID 21319273]; CDK3 (BioGRID) [PMID 36736316]; CDK7 (BioGRID) [PMID 36042349]; CDK9 (IntAct/BioGRID) [PMID 36931259]; CDKN1B (HPRD) [PMID 12042314]; CDKN2A (IntAct/BioGRID) [PMID 36931259]; CDR2 (IntAct/BioGRID) [PMID 36931259].
YWHAH interacts with CDR2L (IntAct/BioGRID) [PMID 28514442, 33961781, 36931259]; CELF1 (IntAct) [PMID 31413325]; CENPJ (IntAct/BioGRID) [PMID 26496610, 26638075, 28514442, 33961781]; CEP112 (IntAct/BioGRID) [PMID 28514442, 33961781, 35271311, 36931259]; CEP128 (IntAct/BioGRID) [PMID 26638075]; CEP131 (IntAct/BioGRID) [PMID 35271311, 36931259]; CEP135 (IntAct/BioGRID) [PMID 26638075]; CEP152 (IntAct/BioGRID) [PMID 26638075, 36931259]; CEP162 (IntAct/BioGRID) [PMID 26638075, 36931259]; CEP170 (IntAct/BioGRID) [PMID 26638075, 28514442, 33961781, 35709258, 36931259]; CEP170B (IntAct/BioGRID) [PMID 35271311, 36931259]; CEP192 (IntAct/BioGRID) [PMID 36931259]; CEP250 (IntAct) [PMID 17979178]; CEP290 (IntAct/BioGRID) [PMID 26638075]; CEP350 (IntAct/BioGRID) [PMID 36931259]; CEP85L (IntAct/BioGRID) [PMID 36931259]; CEP89 (IntAct/BioGRID) [PMID 26638075, 28514442, 33961781, 36931259]; CEP95 (IntAct/BioGRID) [PMID 28514442, 33961781, 36931259]; CFAP36 (DIP) [PMID 26455799]; CFAP410 (IntAct/BioGRID) [PMID 28514442, 33961781, 35271311]; CFAP97 (IntAct/BioGRID) [PMID 36931259]; CFTR (IntAct/BioGRID) [PMID 26618866, 36012204]; CGN (IntAct/BioGRID) [PMID 17979178, 28514442, 33961781, 36931259]; CGNL1 (IntAct/BioGRID) [PMID 28514442, 33961781, 36931259]; CHEK1 (IntAct/BioGRID) [PMID 33961781, 36931259].
YWHAH interacts with CHMP5 (BioGRID) [PMID 35271311]; CHRNA4 (BioGRID/HPRD) [PMID 11352901]; CIC (IntAct/BioGRID) [PMID 28514442, 29844126, 33961781, 36931259]; CKAP5 (IntAct/BioGRID) [PMID 28514442, 33961781, 36931259]; CLASP1 (IntAct/BioGRID) [PMID 17979178, 28514442, 33961781, 35271311, 36931259]; CLASP2 (IntAct/BioGRID) [PMID 17979178, 28514442, 33961781, 35271311, 36931259]; CLEC16A (BioGRID) [PMID 36538041]; CLINT1 (IntAct/BioGRID) [PMID 36931259]; CLK2 (IntAct/BioGRID) [PMID 28514442, 33961781]; CLK3 (IntAct/BioGRID) [PMID 26496610, 28514442, 32707033, 33961781]; CLMN (IntAct/BioGRID) [PMID 36931259]; CNKSR3 (IntAct/BioGRID) [PMID 36931259]; CNOT4 (IntAct/BioGRID) [PMID 36931259]; CNTRL (IntAct/BioGRID) [PMID 26638075]; COBL (IntAct/BioGRID) [PMID 36931259]; COBLL1 (IntAct/BioGRID) [PMID 28514442, 33961781, 36931259]; CPEB1 (IntAct/BioGRID) [PMID 35140242]; CREBBP (HPRD) [PMID 11266503]; CRTC1 (IntAct/BioGRID) [PMID 17979178, 28514442, 33961781, 35271311, 36931259]; CRTC2 (IntAct/BioGRID) [PMID 28514442, 33961781, 35271311, 36931259]; CRTC3 (IntAct/BioGRID) [PMID 28514442, 33961781, 35271311, 36931259]; CRY1 (BioGRID) [PMID 25756610]; CRYBG3 (IntAct/BioGRID) [PMID 36931259]; CSNK1A1 (IntAct/BioGRID) [PMID 17979178, 36931259]; CSNK1D (IntAct/BioGRID) [PMID 32707033].
YWHAH interacts with CSNK1E (IntAct/BioGRID) [PMID 19860830, 36931259]; CSNK2A2 (BioGRID) [PMID 35271311]; CSPP1 (IntAct/BioGRID) [PMID 36931259]; CTNND1 (IntAct/BioGRID) [PMID 36931259]; CUL3 (IntAct/BioGRID) [PMID 21145461]; CWC22 (IntAct/BioGRID) [PMID 28514442, 33961781]; CYFIP1 (IntAct/BioGRID/HPRD) [PMID 14676191]; CYFIP2 (IntAct/BioGRID/HPRD) [PMID 14676191, 28514442, 35831314]; CYLD (IntAct/BioGRID) [PMID 35271311, 36931259]; CYTH2 (IntAct/BioGRID) [PMID 28514442, 33961781]; DAB2IP (IntAct/BioGRID) [PMID 28514442, 33961781, 35271311]; DACT1 (IntAct) [PMID 21262972]; DAPK3 (IntAct/BioGRID) [PMID 36931259]; DBNL (IntAct/BioGRID) [PMID 36931259]; DCAF7 (IntAct/BioGRID) [PMID 14676191, 17979178, 36931259]; DCLK1 (IntAct/BioGRID) [PMID 36931259]; DCLK2 (IntAct/BioGRID) [PMID 32707033]; DCLRE1A (IntAct/BioGRID) [PMID 26496610]; DCP1A (IntAct/BioGRID) [PMID 28514442, 35271311, 36931259]; DCP1B (IntAct/BioGRID) [PMID 28514442, 33961781, 35271311, 36931259]; DCTN1 (BioGRID) [PMID 35271311]; DDX1 (IntAct/BioGRID) [PMID 36931259]; DDX3X (IntAct/BioGRID) [PMID 36931259]; DDX6 (IntAct/BioGRID) [PMID 28514442, 33961781, 36931259]; DENND1A (IntAct/BioGRID) [PMID 36931259].
YWHAH interacts with DENND1B (IntAct/BioGRID) [PMID 36931259]; DENND2B (IntAct/BioGRID) [PMID 36931259]; DENND2C (IntAct/BioGRID) [PMID 28514442, 33961781]; DENND4A (BIND/IntAct/BioGRID) [PMID 14980218, 17979178, 28514442, 33961781, 35271311, 36931259]; DENND4C (IntAct/BioGRID) [PMID 28514442, 33961781, 35271311, 36931259]; DEPDC1B (IntAct/BioGRID) [PMID 36931259]; DHX38 (BioGRID) [PMID 35831314]; DIABLO (BioGRID) [PMID 31536960]; DIP2B (IntAct/BioGRID) [PMID 36931259]; DLD (IntAct/BioGRID) [PMID 29128334]; DLG5 (IntAct/BioGRID) [PMID 28514442, 33961781, 36931259]; DMTN (IntAct/BioGRID) [PMID 28514442, 33961781, 36931259]; DMWD (IntAct/BioGRID) [PMID 19615732, 28514442, 33961781]; DNAAF9 (DIP) [PMID 26455799]; DNAH7 (IntAct/BioGRID) [PMID 36931259]; DNAJB1 (IntAct/BioGRID) [PMID 36931259]; DNAJB6 (IntAct/BioGRID) [PMID 36931259]; DNM1L (IntAct/BioGRID) [PMID 36931259]; DNMBP (IntAct/BioGRID) [PMID 36931259]; DNMT1 (IntAct/BioGRID) [PMID 36931259]; DOCK11 (IntAct/BioGRID) [PMID 28514442, 33961781, 35271311, 36931259]; DOCK4 (IntAct/BioGRID) [PMID 36931259]; DOCK6 (IntAct/BioGRID) [PMID 36931259]; DOCK7 (IntAct/BioGRID/HPRD) [PMID 14676191, 28514442, 33961781, 36931259]; DOCK9 (IntAct/BioGRID) [PMID 28514442, 33961781].
YWHAH interacts with DOP1A (IntAct/BioGRID) [PMID 36931259]; DOP1B (IntAct/BioGRID) [PMID 36931259]; DPP8 (IntAct/BioGRID) [PMID 36931259]; DPYSL3 (IntAct/BioGRID) [PMID 36931259]; DPYSL5 (IntAct/BioGRID) [PMID 36931259]; DRG2 (IntAct/BioGRID) [PMID 36931259]; DSC2 (IntAct/BioGRID) [PMID 36931259]; DSG2 (IntAct/BioGRID) [PMID 36931259]; DSP (IntAct/BioGRID) [PMID 36931259]; DST (IntAct/BioGRID) [PMID 36931259]; DTL (BioGRID) [PMID 25154416]; DUSP16 (BioGRID) [PMID 28675297]; DYRK1A (IntAct/BioGRID) [PMID 28514442, 30773093, 33961781, 36931259]; DZIP1 (IntAct/BioGRID) [PMID 36931259]; E2F1 (BIND) [PMID 11799066, 11799067, 12808131]; E2F4 (BIND) [PMID 11799066, 11799067, 15525513, 15782160]; E2F8 (IntAct/BioGRID) [PMID 36931259]; ECT2 (IntAct/BioGRID) [PMID 31586073, 36931259]; EDC3 (IntAct/BioGRID) [PMID 28514442, 29395067, 33961781, 35271311, 36931259]; EDC4 (IntAct/BioGRID) [PMID 36931259]; EDRF1 (IntAct/BioGRID) [PMID 36931259]; EEF1A1 (IntAct/BioGRID) [PMID 36931259]; EEF1A2 (IntAct/BioGRID) [PMID 36931259]; EFTUD2 (BioGRID) [PMID 28515276]; EHBP1 (IntAct/BioGRID) [PMID 36931259].
YWHAH interacts with EIF4B (IntAct/BioGRID) [PMID 36931259]; EIF4E2 (IntAct/BioGRID) [PMID 17979178, 28514442, 33961781, 36931259]; EIF4G1 (IntAct/BioGRID) [PMID 35831314, 36931259]; EIF4G3 (IntAct/BioGRID) [PMID 36931259]; EIF5 (BioGRID) [PMID 22863883]; ELAVL1 (BioGRID) [PMID 19322201]; EMC1 (IntAct/BioGRID) [PMID 36931259]; EML3 (IntAct/BioGRID) [PMID 26496610, 28514442, 33961781]; ENKD1 (IntAct/BioGRID) [PMID 36931259]; EPB41 (IntAct/BioGRID) [PMID 36931259]; EPB41L1 (IntAct/BioGRID) [PMID 36931259]; EPB41L2 (IntAct/BioGRID/HPRD) [PMID 15116094, 36931259]; EPB41L3 (IntAct/BioGRID/HPRD) [PMID 11996670, 24366813, 36931259]; EPB41L5 (IntAct/BioGRID) [PMID 36931259]; EPN2 (IntAct/BioGRID) [PMID 28514442, 33961781]; EPPK1 (IntAct/BioGRID) [PMID 26496610]; ERBIN (IntAct/BioGRID) [PMID 36931259]; ERC1 (IntAct/BioGRID) [PMID 28514442, 33961781, 36931259]; ERCC6L (IntAct/BioGRID) [PMID 36931259]; ERMP1 (IntAct/BioGRID) [PMID 26496610]; ERRFI1 (IntAct/BioGRID) [PMID 28514442, 33961781]; ESR1 (BIND/HPRD) [PMID 11266503, 16009131]; ESR2 (HPRD) [PMID 11266503]; ESYT1 (IntAct/BioGRID) [PMID 36931259]; ESYT2 (IntAct/BioGRID) [PMID 36931259].
YWHAH interacts with EVC2 (IntAct/BioGRID) [PMID 26638075]; EXO1 (IntAct/BioGRID) [PMID 22222486, 28514442, 33961781, 35271311, 36931259]; EXOC4 (IntAct/BioGRID) [PMID 36931259]; EXPH5 (IntAct/BioGRID) [PMID 36931259]; FAF1 (BioGRID) [PMID 28443643]; FAM110B (IntAct/BioGRID) [PMID 28514442, 33961781, 36931259]; FAM117A (IntAct/BioGRID) [PMID 28514442, 33961781, 36931259]; FAM117B (IntAct/BioGRID) [PMID 28514442, 33961781, 35271311, 36931259]; FAM131B (BioGRID) [PMID 33961781, 36931259]; FAM13A (IntAct/BioGRID) [PMID 28514442, 33961781, 36931259]; FAM163A (BioGRID) [PMID 33961781]; FAM171A1 (IntAct/BioGRID) [PMID 36931259]; FAM171A2 (IntAct/BioGRID) [PMID 36931259]; FAM53B (IntAct/BioGRID) [PMID 28514442, 33961781, 36931259]; FAM53C (IntAct/BioGRID) [PMID 17979178, 28514442, 33961781, 35271311, 36931259]; FAM83B (IntAct/BioGRID) [PMID 36931259]; FAM83G (IntAct/BioGRID) [PMID 26496610, 28514442, 33961781, 36931259]; FAM83H (IntAct/BioGRID) [PMID 36931259]; FAM86C1P (BioGRID) [PMID 33961781]; FAM98A (IntAct/BioGRID) [PMID 36931259]; FBXO45 (IntAct/BioGRID) [PMID 26496610, 28514442, 33961781]; FBXW4 (BioGRID) [PMID 23658844]; FERMT2 (BioGRID) [PMID 22863883]; FGD6 (IntAct/BioGRID) [PMID 28514442, 33961781, 36931259]; FLCN (IntAct/BioGRID) [PMID 28514442, 33961781].
YWHAH interacts with FLOT2 (IntAct/BioGRID) [PMID 36931259]; FMN2 (IntAct/BioGRID) [PMID 36931259]; FN1 (IntAct/BioGRID) [PMID 19738201]; FNIP1 (IntAct/BioGRID) [PMID 36931259]; FOLH1 (IntAct) [PMID 11352901]; FOXA1 (BIND) [PMID 16009131]; FOXK1 (IntAct/BioGRID) [PMID 28514442, 33961781, 36931259]; FOXO1 (IntAct/BioGRID) [PMID 28514442, 33961781, 35271311, 36931259]; FOXO3 (IntAct/BioGRID) [PMID 17979178, 20562859, 28514442, 33961781, 36931259]; FOXO4 (IntAct/BioGRID) [PMID 28514442, 33961781, 36931259]; FOXO6 (IntAct/BioGRID) [PMID 28514442, 33961781]; FRMD4A (IntAct/BioGRID) [PMID 28514442, 33961781]; FRMD5 (IntAct/BioGRID) [PMID 24366813]; FRMD6 (IntAct/BioGRID) [PMID 24366813, 28514442, 33961781, 36931259]; FRYL (IntAct/BioGRID) [PMID 26496610, 28514442, 33961781, 35271311, 36931259]; FSD1 (IntAct/BioGRID) [PMID 36931259]; FXR1 (IntAct/BioGRID) [PMID 36931259]; FXR2 (IntAct/BioGRID) [PMID 26496610]; FZR1 (BioGRID) [PMID 33306668]; G3BP1 (BioGRID) [PMID 26777405]; G6PD (BioGRID) [PMID 22863883]; GAB1 (IntAct/BioGRID) [PMID 36931259]; GAB2 (IntAct/BioGRID) [PMID 19172738, 28514442, 31980649, 33961781, 36931259]; GAPVD1 (IntAct/BioGRID) [PMID 28514442, 33961781, 36931259]; GARRE1 (IntAct/BioGRID) [PMID 29395067, 36931259].
YWHAH interacts with GBA1 (IntAct/BioGRID) [PMID 36931259]; GBF1 (IntAct/BioGRID) [PMID 35271311, 36931259]; GEN1 (IntAct/BioGRID) [PMID 36931259]; GIGYF1 (IntAct/BioGRID) [PMID 28514442, 33961781, 35271311, 36931259]; GIGYF2 (IntAct/BioGRID) [PMID 28514442, 33961781, 35271311, 36931259]; GIT1 (IntAct/BioGRID) [PMID 28514442, 33961781, 36931259]; GIT2 (IntAct/BioGRID) [PMID 28514442, 33961781]; GLCCI1 (IntAct/BioGRID) [PMID 28514442, 33961781, 36931259]; GNAI3 (BioGRID) [PMID 22863883]; GOLGA4 (IntAct/BioGRID) [PMID 36931259]; GP1BA (IntAct) [PMID 19558434]; GPBP1 (IntAct/BioGRID) [PMID 36931259]; GPBP1L1 (IntAct/BioGRID) [PMID 28514442, 33961781]; GPC1 (BioGRID) [PMID 27576135]; GPSM3 (BioGRID) [PMID 33961781]; GRB10 (IntAct/BioGRID) [PMID 31980649, 35271311, 36931259]; GRB2 (IntAct/BioGRID) [PMID 21706016]; GREM1 (IntAct/HPRD) [PMID 16545136]; GRID2IP (IntAct/BioGRID) [PMID 28514442, 33961781]; GRIP1 (IntAct/BioGRID) [PMID 28514442, 33961781, 36931259]; GRPEL1 (BioGRID) [PMID 31536960]; GSK3A (IntAct/BioGRID) [PMID 36931259]; GSS (BioGRID) [PMID 22863883]; GTSE1 (IntAct/BioGRID) [PMID 36931259]; H2BC13 (IntAct/BioGRID) [PMID 36931259].
YWHAH interacts with H3-4 (BIND) [PMID 15680324]; HAUS8 (IntAct/BioGRID) [PMID 36931259]; HDAC4 (IntAct/BioGRID) [PMID 17979178, 18045992, 23752268, 26496610, 27684187, 28514442 and 3 more]; HDAC5 (IntAct/BioGRID) [PMID 21081666, 23752268, 28514442, 33961781, 35271311]; HDAC7 (IntAct/BioGRID) [PMID 17979178, 20224040, 23752268, 26496610, 28514442, 33961781 and 1 more]; HEATR6 (BIND) [PMID 16009131]; HECTD1 (IntAct/BioGRID) [PMID 36931259]; HECTD4 (IntAct/BioGRID) [PMID 28514442, 33961781]; HERC1 (IntAct/BioGRID) [PMID 28514442, 33961781]; HIVEP1 (IntAct/BioGRID) [PMID 28514442, 33961781, 35271311, 36931259]; HIVEP2 (IntAct/BioGRID) [PMID 28514442, 33961781, 36931259]; HIVEP3 (IntAct) [PMID 34341191]; HJURP (IntAct/BioGRID) [PMID 36931259]; HMGB1 (BioGRID) [PMID 35831314]; HMGB3 (BioGRID) [PMID 22863883]; HNRNPD (IntAct) [PMID 16902409]; HNRNPK (BioGRID) [PMID 22863883]; HNRNPUL1 (IntAct/BioGRID) [PMID 36931259]; HOMER3 (IntAct/BioGRID) [PMID 26496610]; HOMEZ (IntAct/BioGRID) [PMID 28514442, 33961781]; HOOK1 (IntAct/BioGRID) [PMID 36931259]; HPCAL1 (IntAct/BioGRID) [PMID 28514442, 33961781]; HSP90AA1 (BioGRID) [PMID 35831314]; HSP90AB1 (BioGRID) [PMID 35831314]; HSPA1A (BioGRID) [PMID 32687490].
YWHAH interacts with HSPA1B (BioGRID) [PMID 32687490]; HSPA4 (BioGRID) [PMID 35831314]; HSPA7 (BioGRID) [PMID 32687490]; HSPA8 (IntAct) [PMID 17979178]; HSPB1 (IntAct/BioGRID) [PMID 25277244]; HSPH1 (BioGRID) [PMID 35831314]; HUWE1 (BioGRID) [PMID 25147182]; IARS2 (BioGRID) [PMID 31536960]; IFIH1 (IntAct/BioGRID) [PMID 33727702]; IFT74 (IntAct/BioGRID) [PMID 36931259]; IKBKE (BioGRID) [PMID 36736316]; INA (IntAct/BioGRID) [PMID 36931259]; ING1 (IntAct/BioGRID/HPRD) [PMID 16581770]; INPP5E (IntAct/BioGRID) [PMID 28514442, 33961781, 35271311, 36931259]; INPP5F (IntAct/BioGRID) [PMID 36931259]; INPPL1 (IntAct/BioGRID) [PMID 36931259]; INTS12 (IntAct/BioGRID) [PMID 36931259]; IPO9 (IntAct/BioGRID) [PMID 36931259]; IQCB1 (IntAct/BioGRID) [PMID 36931259]; IQGAP1 (BioGRID) [PMID 27684187]; IQSEC2 (IntAct/BioGRID) [PMID 36931259]; IRS1 (IntAct/BioGRID) [PMID 11969417, 28514442, 30240640, 33961781, 36931259]; IRS2 (IntAct/BioGRID) [PMID 17979178, 26496610, 28514442, 33961781, 36931259]; IRS4 (IntAct/BioGRID) [PMID 25036637, 36931259]; ISCU (IntAct/BioGRID) [PMID 28514442, 33961781, 36931259].
YWHAH interacts with ISOC1 (BioGRID) [PMID 22863883]; ITPRID2 (IntAct/BioGRID) [PMID 28514442, 33961781, 36931259]; IVNS1ABP (IntAct/BioGRID) [PMID 36931259]; JAKMIP1 (BioGRID) [PMID 35271311]; JCAD (IntAct/BioGRID) [PMID 36931259]; JUN (BIND) [PMID 15546613, 15696159]; JUP (IntAct/BioGRID) [PMID 36931259]; KANK1 (IntAct/BioGRID) [PMID 18458160]; KCNH2 (HPRD) [PMID 11953308]; KCNK15 (HPRD) [PMID 12433946]; KCNK3 (HPRD) [PMID 12433946]; KCNK9 (HPRD) [PMID 12433946]; KCNQ5 (IntAct/BioGRID) [PMID 36931259]; KCTD20 (HPRD) [PMID 14676191]; KDM3B (IntAct/BioGRID) [PMID 36931259]; KDM5A (IntAct/BioGRID) [PMID 36931259]; KDM5B (IntAct/BioGRID) [PMID 36931259]; KIAA0232 (IntAct/BioGRID) [PMID 36931259]; KIAA0753 (IntAct/BioGRID) [PMID 36931259]; KIAA0930 (IntAct/BioGRID) [PMID 26186194, 28514442, 33961781, 36931259]; KIAA1191 (IntAct/BioGRID) [PMID 36931259]; KIAA1217 (IntAct/BioGRID) [PMID 36931259]; KIAA1549 (BioGRID) [PMID 17979178, 27034005, 28514442, 31980649, 32707033, 33961781 and 2 more]; KIAA1671 (IntAct/BioGRID) [PMID 36931259]; KIF11 (IntAct/BioGRID) [PMID 36931259].
YWHAH interacts with KIF13B (IntAct/BioGRID) [PMID 36931259]; KIF14 (IntAct/BioGRID) [PMID 36931259]; KIF1B (IntAct/BioGRID) [PMID 17979178, 26496610, 28514442, 29395067, 33961781, 35271311 and 1 more]; KIF1C (IntAct/BioGRID) [PMID 17979178, 28514442, 33961781, 35271311, 36931259]; KIF21B (IntAct/BioGRID) [PMID 28514442, 33961781]; KIF23 (IntAct/BioGRID) [PMID 14676191, 17979178, 26496610, 28514442, 31586073, 33961781 and 2 more]; KIF26B (IntAct/BioGRID) [PMID 36931259]; KIF2A (IntAct/BioGRID) [PMID 35271311, 36931259]; KIF2C (IntAct/BioGRID) [PMID 36931259]; KIF5A (IntAct/BioGRID) [PMID 28514442, 33961781, 35271311]; KIF5B (IntAct/BioGRID) [PMID 11969417, 17979178, 28514442, 33961781, 35271311, 36931259]; KIF5C (IntAct/BioGRID) [PMID 28514442, 33961781, 35271311, 36931259]; KIF7 (IntAct/BioGRID) [PMID 28514442, 33961781]; KLC1 (IntAct/BioGRID) [PMID 17979178, 28514442, 33961781, 35271311, 36931259]; KLC2 (IntAct/BioGRID) [PMID 17979178, 28514442, 33961781, 35271311, 36931259]; KLC3 (IntAct/BioGRID/HPRD) [PMID 11969417, 17979178, 28514442, 33961781]; KLC4 (IntAct/BioGRID) [PMID 17979178, 28514442, 33961781, 35271311, 36931259]; KLF15 (IntAct/BioGRID) [PMID 35140242]; KLHDC2 (IntAct/BioGRID) [PMID 36931259]; KMT2A (IntAct/BioGRID) [PMID 36931259]; KRAS (BioGRID) [PMID 35271311]; KRT18 (IntAct/BioGRID/HPRD) [PMID 9524113, 36931259]; KRT19 (IntAct/BioGRID) [PMID 36931259]; KRT77 (BioGRID) [PMID 36931259]; KRT78 (IntAct/BioGRID) [PMID 36931259].
YWHAH interacts with KRT8 (IntAct/BioGRID) [PMID 36931259]; KSR1 (IntAct/BioGRID) [PMID 17979178, 28514442, 33961781, 36931259]; KSR2 (IntAct/BioGRID) [PMID 32707033]; LAMP1 (BioGRID) [PMID 34079125]; LARP1 (IntAct/BioGRID) [PMID 17979178, 35271311, 36931259]; LARP1B (IntAct/BioGRID) [PMID 36931259]; LATS1 (IntAct/DIP/BioGRID) [PMID 25751139, 28514442, 33961781, 36931259]; LATS2 (IntAct/DIP/BioGRID) [PMID 24255178, 25751139, 28514442, 33961781]; LBR (IntAct/BioGRID) [PMID 28514442, 35271311, 36931259]; LCA5 (IntAct/BioGRID) [PMID 26638075]; LGMN (IntAct/BioGRID) [PMID 26496610]; LIMA1 (IntAct/BioGRID) [PMID 17979178, 35831314, 36931259]; LIMCH1 (IntAct/BioGRID) [PMID 36931259]; LIMD1 (IntAct/BioGRID) [PMID 36931259]; LMBR1L (BioGRID) [PMID 31073040]; LMO7 (IntAct/BioGRID) [PMID 17979178, 28514442, 33961781, 35271311, 36931259]; LMTK2 (IntAct/BioGRID) [PMID 36931259]; LNP1 (BioGRID) [PMID 33961781]; LPIN3 (IntAct/BioGRID) [PMID 36931259]; LPP (IntAct/BioGRID) [PMID 36931259]; LRBA (BioGRID) [PMID 35831314]; LRCH2 (IntAct/BioGRID) [PMID 28514442, 33961781]; LRFN4 (IntAct) [PMID 22677168]; LRRK2 (IntAct/BioGRID) [PMID 20642453, 23075850, 29541021, 31046837]; LSG1 (IntAct/BioGRID) [PMID 36931259].
YWHAH interacts with LSR (IntAct/BioGRID) [PMID 17979178, 28514442, 33961781, 36931259]; LUZP1 (IntAct/BioGRID) [PMID 28514442, 33961781, 36931259]; LYST (IntAct/BioGRID) [PMID 36931259]; MACF1 (IntAct/BioGRID) [PMID 36931259]; MACIR (IntAct/BioGRID) [PMID 28514442, 33961781, 35271311, 36931259]; MAD1L1 (IntAct/BioGRID) [PMID 36931259]; MADD (IntAct/BioGRID) [PMID 36931259]; MAGI1 (IntAct/BioGRID) [PMID 28514442, 33961781, 35271311, 36931259]; MAGI3 (IntAct/BioGRID) [PMID 36931259]; MAML2 (BioGRID) [PMID 33961781, 35271311, 36931259]; MAP2 (IntAct/BioGRID) [PMID 36931259]; MAP2K1 (IntAct/BioGRID) [PMID 28514442, 31980649, 32707033, 33961781, 35271311, 36931259]; MAP2K2 (IntAct/BioGRID) [PMID 31980649, 32707033, 35271311, 36931259]; MAP3K10 (IntAct/BioGRID) [PMID 36931259]; MAP3K15 (IntAct/BioGRID) [PMID 28514442, 33961781]; MAP3K2 (IntAct/BioGRID) [PMID 17979178, 28514442, 32707033, 33961781, 36736316, 36931259]; MAP3K20 (IntAct/BioGRID) [PMID 28514442, 33961781, 36931259]; MAP3K21 (IntAct/BioGRID) [PMID 28514442, 32707033, 33961781, 35271311, 36931259]; MAP3K3 (IntAct/DIP/BioGRID/HPRD) [PMID 14743216, 28514442, 32707033, 33961781, 36736316, 36931259]; MAP3K5 (IntAct/BioGRID/HPRD) [PMID 15023544, 17700517, 28514442, 33961781]; MAP3K6 (IntAct/BioGRID) [PMID 28514442, 33961781]; MAP3K7 (IntAct/BioGRID) [PMID 28514442, 33961781]; MAP3K9 (IntAct/BioGRID) [PMID 36931259]; MAP4K4 (IntAct/BioGRID) [PMID 36931259]; MAP7 (IntAct/BioGRID) [PMID 36931259].
YWHAH interacts with MAP7D1 (IntAct/BioGRID) [PMID 35271311, 36931259]; MAP7D3 (IntAct/BioGRID) [PMID 33961781, 36931259]; MAPK7 (BioGRID) [PMID 23428871]; MAPKAP1 (IntAct/BioGRID) [PMID 28514442, 33961781, 36931259]; MAPT (IntAct/BioGRID) [PMID 26269332, 26402096, 32812023, 35063084, 36634849, 36931259]; MARCHF4 (BioGRID) [PMID 32614325]; MARK1 (IntAct/BioGRID) [PMID 14676191, 28514442, 33961781, 36736316]; MARK2 (IntAct/BioGRID) [PMID 14676191, 16959763, 17979178, 19553522, 19615732, 28514442 and 6 more]; MARK3 (IntAct/BioGRID) [PMID 14676191, 16959763, 17979178, 20642453, 28514442, 29089450 and 5 more]; MARK4 (BIND/IntAct/BioGRID/HPRD) [PMID 14676191, 16959763, 36931259]; MAST1 (IntAct/BioGRID) [PMID 25852190, 28514442, 33961781]; MAST2 (IntAct/BioGRID) [PMID 17979178, 28514442, 33961781, 35271311, 36931259]; MAST3 (IntAct/BioGRID) [PMID 17979178, 28514442, 33961781, 35271311]; MAST4 (IntAct/BioGRID) [PMID 36931259]; MATR3 (IntAct/BioGRID) [PMID 36931259]; MAX (BIND) [PMID 12808131]; MAZ (IntAct/BioGRID) [PMID 36931259]; MCM2 (BioGRID) [PMID 25963833]; MCMBP (IntAct/BioGRID) [PMID 36931259]; MCRIP1 (IntAct/BioGRID) [PMID 36931259]; MDM4 (IntAct/BioGRID/HPRD) [PMID 16511560, 29523541]; MED1 (HPRD) [PMID 11266503]; MEF2D (IntAct/BioGRID) [PMID 36931259]; MEGF8 (IntAct/BioGRID) [PMID 36931259]; MELK (IntAct/BioGRID) [PMID 35271311, 36931259].
YWHAH interacts with MEPCE (IntAct/BioGRID) [PMID 29845934, 36931259]; MEX3B (IntAct/BioGRID) [PMID 18779327, 28514442, 29395067, 32460013, 33961781]; MEX3C (IntAct/BioGRID) [PMID 18779327, 28514442, 33961781]; MEX3D (BioGRID) [PMID 18779327]; MICALL1 (IntAct/BioGRID) [PMID 28514442, 33961781]; MIEF1 (IntAct/BioGRID) [PMID 36931259]; MIIP (IntAct/BioGRID) [PMID 36931259]; MINK1 (IntAct/BioGRID) [PMID 36931259]; MIS12 (BioGRID) [PMID 35271311]; MITF (IntAct/BioGRID) [PMID 28514442, 33961781]; MLXIP (IntAct/BioGRID) [PMID 36931259]; MLXIPL (IntAct/BioGRID) [PMID 36931259]; MOB1A (IntAct/BioGRID) [PMID 24255178]; MORC3 (IntAct/BioGRID) [PMID 36931259]; MPDZ (IntAct/BioGRID) [PMID 36931259]; MPHOSPH9 (IntAct/BioGRID) [PMID 36931259]; MPRIP (IntAct/BioGRID) [PMID 28514442, 33961781, 35271311, 36931259]; MRPS28 (IntAct/BioGRID) [PMID 36931259]; MS4A1 (BioGRID) [PMID 35271311]; MST1R (BioGRID/HPRD) [PMID 12919677, 14505491]; MTBP (BioGRID) [PMID 35271311]; MTCL1 (IntAct/BioGRID/HPRD) [PMID 14676191, 36931259]; MTCL2 (IntAct/BioGRID) [PMID 28514442, 33961781, 36931259]; MTM1 (IntAct/BioGRID) [PMID 28514442, 33961781]; MTMR10 (IntAct/BioGRID) [PMID 28514442, 33961781].